Gene set: Decreased Lung Elastance MP:0011045
Species: Mus musculus
Database: Enrichr library MGI Mammalian Phenotype Level 4 2024
Set type: genes associated with a phenotype
Resource: http://www.informatics.jax.org/

Genes (18):
- Btbd7 (BTB domain containing 7)
- Ca6 (carbonic anhydrase 6)
- Cabin1 (calcineurin binding protein 1)
- Ccdc198 (coiled-coil domain containing 198)
- Dcaf8 (DDB1 and CUL4 associated factor 8)
- Fat3 (FAT atypical cadherin 3)
- Fstl1 (follistatin-like 1)
- Gnl2 (guanine nucleotide binding protein nucleolar 2)
- Hck (Hck proto-oncogene, Src family tyrosine kinase)
- Hormad2 (HORMA domain containing 2)
- Hycc1 (hyccin PI4KA lipid kinase complex subunit 1)
- Itgb6 (integrin beta 6)
- Lamc2 (laminin, gamma 2)
- Meis3 (Meis homeobox 3)
- Mfap4 (microfibrillar-associated protein 4)
- Prkab1 (protein kinase, AMP-activated, beta 1 non-catalytic subunit)
- Selenon (selenoprotein N)
- Wwtr1 (WW domain containing transcription regulator 1)
